Forebrain, Embryonic stem cells
Homo sapiens, singleCellBase

Papers: Modeling neural tube development by differentiation of human embryonic stem cells in a microfluidic WNT gradient
Tissue: Embryonic stem cells

Markers, PMID 32451506 (1):
TRH
